Organism: Bos taurus
Source: Gene Ontology annotations
Aspect: molecular function
Evidence codes: IEA electronic annotation

Genes annotated directly (1):
- PIK3C2B (phosphatidylinositol-4-phosphate 3-kinase catalytic subunit type 2 beta): enables, IEA

Further genes annotated to more specific terms (34):
PIK3C2G, DGKZ, PI4KB, PIK3CD, DGKA, PIK3CA, PIK3CG, PIP5K1A, SPHK2, PIP5K1C, PI4K2B, PIP4K2C, DGKD, DGKI, PIP4K2B, DGKG, DGKK, PIP4K2A, DGKE, DGKB, PIK3C3, DGKH, CERK, PIK3CB, PIK3C2A,
AGK, PIP5K1B, PI4KA, PI4K2A, PIP5KL1, PIKFYVE, DGKQ, SPHK1, PIK3R6

GO term: lipid kinase activity
Catalysis of the phosphorylation of a simple or complex lipid.
Identifier: GO:0001727
Parent terms: is a kinase activity
Child terms with annotated genes: ceramide kinase activity (2); ATP-dependent diacylglycerol kinase activity (11); sphingosine kinase activity (2); phosphatidylinositol kinase activity (21)
